autosomal recessive spinocerebellar ataxia 16
Danio rerio, Alliance of Genome Resources disease annotations

An autosomal recessive cerebellar ataxia that is characterized by truncal and limb ataxia resulting in gait instability and that has material basis in homozygous or compound heterozygous mutation in the STUB1 gene on chromosome 16p13.

Identifier: DOID:0080029
Synonyms: SCAR16
Parent terms: is a autosomal recessive cerebellar ataxia
Evidence codes: IEA electronic annotation

Associated genes (1):
- stub1 (STIP1 homology and U-Box containing protein 1): implicated via orthology, IEA based on STUB1 (Hsa), Stub1 (Mmu)
